Organism: Rattus norvegicus
Source: miEAA, GO Annotations indirect mature

microRNAs (3):
- rno-miR-27a-3p
- rno-miR-27a-5p
- rno-miR-27b-3p

microRNA set: hormone-mediated signaling pathway (GO:0009755)
